microRNA set: UCAUGAU
Species: Homo sapiens
Database: miEAA, miRBase Seed family mature

microRNAs (1):
- hsa-miR-433-3p
